Organism: Homo sapiens
Source: ChIP-Atlas target genes
Method: ChIP-seq peaks within 1 kb of the transcription start site, averaged over public experiments; at most 1,000 genes are listed

Genes ranked by mean peak score (1000):
NFE2, VILL, IL1R1, GP1BB, MAN2A2, BTNL10P, MARCHF2, PPOX, HERC1, HMBS, HDAC6, MOB1B, RFX1, LYL1, GYPB, TFR2, SACK1A, UROD, GYPE, TAL1, SDE2, SLFN14, TCP11L2, C3orf86P, SPINK4,
SLC25A37, CMIP, FOXO3, RIPOR3, FKBP8, TBL1X, GYPA, GP6, RUNX1T1, TMEM9, PI16, PKHD1L1, CA1, DNAJB2, CRKL, PRR5, PRAME, ZSCAN31, BNIP3L, MAP1LC3B2, TMCC2, BLVRB, TMPPE, GLB1, HLTF,
MTRNR2L8, S100Z, ERMAP, ADARB1, SPI1, PCIF1, CCRL2, CASS4, SAMD4A, PITHD1, ZNF510, ICAM2, SLC38A8, KEL, HK1, EPS15, ANK1, GRAP2, TLE2, ST6GAL1, FTH1, C21orf58, H4C11, H4C3, RHOT1,
CAT, ABCB6, AQP8, SPMIP8, ENKUR, GUK1, HEMGN, ST7, TRIB1, SCN9A, RAD51AP2, CHPT1, ASIC4, SLC14A1, MST1, POLR3B, CAB39, TNFAIP8, VWA7, IKBKG, HNMT, HEPH, DDIT4, RHBDD1, VTA1,
NMBR, GSN, NUP214, TSPOAP1, TXNIP, PLSCR2, CHCHD2, TMEM64, ART4, WNK4, USP6NL, EHBP1L1, MTRNR2L2, H4C8, TMBIM1, SYF2, ZC3H10, CPOX, H4C4, RAB3IL1, LOC388282, PCGF5, C12orf57, H4C12, KMT5A,
TMC6, OXSM, NGLY1, CD55, TNFAIP3, POLM, SPN, PPP6R1, HMX3, BTG2, RABEP2, USP9X, CD59, ZNF451, MYL12A, MTF2, GBA1, OBSL1, INHA, DAB2, NUF2, MIA3, EPB42, POLDIP3, TRIB3,
JUN, OR2AT4, NBEAL2, MAST4, KLF1, CYP3A5, PRDX1, JMJD1C, STK40, GATA1, DHX9, MTFR2, SSBP1, ABCC5, TES, NRAS, SLC45A4, P2RX6, TRMT2A, RANBP1, SLC18B1, TMEM87B, ZNF165, HOXB9, ABCF3,
OR52A1, NUP107, H4C5, SYNRG, PRXL2B, UBASH3A, PCBP2, RILP, TIMM10, IFT56, TMCC1, NEU1, SLC30A6, RBBP5, GSE1, NAT10, ASF1A, SYCE2, UTP25, EZR, SPAG9, KIAA1586, VAT1, UCHL5, RO60,
INO80C, SSBP2, H4C9, TIGAR, AMPD3, ZKSCAN3, MRPS15, U2SURP, DMTN, GPR146, ING3, GALK2, MYO18A, WASL, POT1, KYAT1, IER5, ZNF280A, PEX3, ADAT2, RPL27, RGL2, NFE2L2, LBR, BSDC1,
SLC33A1, OGT, DNAJC16, SLC7A11, COPS2, SLC25A45, EIF1B, MRPL40, HIRA, SEC22C, KDM1A, VIM, ZNF669, SNAP29, RTL10, PI4KA, GNB1L, ISG20, PRRC2C, COPS4, INO80B, TTI2, CEP85L, SPIDR, ORAI3,
ELOVL6, SPATC1L, BAG6, AHCYL1, SCAMP3, RNF43, BROX, AIDA, SLC60A2, PRKRIP1, MAPK1, NME1-NME2, NME1, INTS12, GSTCD, SS18L2, SMIM14, ABHD16A, HSPA1B, TRNAU1AP, MYBPHL, ZNF3, VWDE, SMARCD2, SF3A3,
MYO18B, DMBX1, USP54, RPS3A, SLC5A11, STAT3, CCNC, NDUFA5, SCAND3, PCSK9, NNMT, PPP1R8, H4C15, H4C14, ARRDC4, HSPA1L, HSPA1A, F11R, VAMP5, FAM3C, AQP10, NXF1, NADK, SLC35B1, TRMO,
LARS2, ID3, MED18, CCDC71L, ANO10, ABHD5, TCAF2, KDM3A, H3C2, ZNF280C, TUT1, SEMA4B, DDX18, RBM28, YJU2, SPATA1, RPL37, GNG5, ABHD2, SIRT4, RAD23A, RMND1, DCPH1, USP32, NPAT,
MORC3, ATM, SNX17, EIF2B4, CELA2A, CDK11A, RIMOC1, PHF1, ZNF184, RRP15, NIBAN1, LUC7L2, G0S2, PHF10, NEK2, TOMM40, SPOCD1, RBM45, PAFAH2, H4C2, PLEKHG2, EXOSC6, PPIP5K2, PAXBP1, OSR2,
GIN1, CHD1, EIF1, DAAM1, SGO1, CITED2, HSPB1, VPS37A, TMEM52, PNPLA8, HES1, CNOT7, HINT3, TOP3B, NDUFS7, DHX8, BLOC1S5, GORASP2, SEC22B, DMTF1, CSTF1, AURKA, GCK, SNRPE, TRUB2,
COQ4, CLIC2, AURKAIP1, MRPS33, ZNF391, ACTR3, MEMO1, BAX, ABCB8, KRR1, DSTYK, DHRS12, BAZ2A, ATF3, WDR74, BPGM, RETSAT, HMGCR, P4HA1, CCDC43, C8orf76, WDR43, TIMM50, SWI5, SUMF2,
GOLGA2, CCDC9, UBXN10, RSRP1, PLA2G2C, SRFBP1, TNFRSF19, IQGAP2, DBT, CEP68, ETV4, ECT2, DNAJC9, STARD4, HBP1, ALG10, FCER2, KRT8, TSFM, TMEM126B, MRPS18C, HELQ, DLG2, ZKSCAN8, TOR1AIP1,
G3BP2, TGIF1, RHD, CBLL1, ZNF687, MICU1, RRAS, DDAH2, DCLRE1B, AP4B1, STAT2, TRIM33, SELENOH, PSMG1, PPIL2, FAM185A, DHDDS, AP3D1, ZNF484, SPATA9, RNF168, RHOBTB3, NDUFA2, IK, GALC,
TMCO6, SRRM1, SCAND1, CDKAL1, TSEN15, PKM, MITD1, BRK1, TJP1, CFAP20, PRKAG1, LRIG2, BAIAP2, SHPRH, NACA, FAM227B, DTWD1, SNAPC5, FAM13A, AP3S1, GRWD1, GAL3ST4, GABARAP, BCAP29, OR4F3,
OR4F29, OR4F16, MTRNR2L9, VWA5A, POMZP3, CDK1, SKIC2, PIKFYVE, NELFE, FZD1, ADSS2, IDH1, SMIM30, MARS1, ARHGAP9, RPS7, MDC1, ACP5, VPS26C, METTL2B, MAPK14, CHCHD3, YTHDF2, TRIM6-TRIM34, TRIM6,
PCYT1A, PARK7, MAD2L1BP, LSM5, GTPBP2, EXOG, ARL8B, CENPW, THUMPD3, FKBP4, CDC50A, TMEM242, TBX19, PHF19, SUV39H1, SLC9A8, POLRMT, MRPS18B, GCLM, AFF1, PBLD, HNRNPH3, PPCDC, DNAJB1, PTRHD1,
CENPO, SRRT, COX7A2, MCM3, HEXIM1, HPN, PPM1F, MTRNR2L10, GPN3, FAM216A, SDHAF3, RHOBTB1, CRBN, ARHGAP45, SLC35A2, NUP133, ETV1, ATAD3A, PPWD1, HSD17B11, GARS1, CENPK, CENPF, CDC5L, PPP1R12B,
TOMM20, TMEM126A, PSMD5, POLR2J, CUTA, VSTM5, ST7L, PTMS, CAPZA1, GTPBP10, GHRL, CCDC174, TTC32, PYROXD1, DNAJB4, FBXO8, CIC, CEP44, OSER1, MEA1, KLHDC3, ZNG1F, ZNG1E, ZNG1C, ALKBH7,
SUOX, SLC35E2A, MKRN2, ITPR1, H2BC12, H2AC12, NUDT9, GNB2, DNAJB12, CDC73, C1D, UTP3, SLC25A40, RNF145, NKTR, MMUT, DBF4, CENPQ, CLTC, YARS1, S100PBP, CDK4, TSTD2, SIRT2, RABIF,
PSMD9, NFKBIB, NCBP1, LRIF1, INTS10, HPD, CCNA2, UCP2, SLC9B1, LARP1, DYNLT2, SERTAD3, PTPN23, PFDN1, ERMARD, DDX46, CXorf58, KIFC1, CLCN3, THAP5, H3C10, DNAJB9, STAT6, PHF6, OS9,
NOS3, IFI6, CMAS, CEP120, KLK1, ATP6V0D1, ADGRF3, SPTB, PPP1R11, PCM1, MMADHC, ESYT2, CPQ, CHM, BMF, ADNP, WDR70, N4BP2L2, MRPS14, AIFM1, YPEL1, SRSF3, RFESD, CTNNA2, COQ8A,
MSH4, CALU, PPIG, ELL, NUP54, MOV10, GAN, SGIP1, MED15, ILF3, DPP9, CHMP7, CCDC59, BIRC3, APC, SPNS1, PRPSAP1, PC, MRPL24, MAPRE2, IQSEC3, HNRNPR, SCNM1, PROS1, LYSMD1,
FASTKD1, ZNF684, CBFA2T3, SYPL1, RAB3GAP2, FAF1, AP1M1, WASHC3, TYK2, SRP9, MTRF1L, HIBADH, ZSCAN30, SIX5, PPIH, METTL18, FIRRM, ASXL2, TBC1D5, RACGAP1, PA2G4, CEMP1, ATG4D, ZC3HC1, TRMT1L,
SWT1, SEC14L4, PLD3, NFAT5, MRPL10, LRRC46, CSTF3, C19orf47, SNX14, PTGS1, POU3F2, PIK3C3, P3H1, TNPO3, TIAL1, TADA1, RABGGTB, SAYSD1, PSMB7, PABPN1, MRPL16, AP3B1, SYCN, KANSL3, IMMP2L,
CCDC88A, XRN1, PSMD3, PSMC1, METTL1, MAP4K1, KIF15, KIAA1143, EIF3K, EEF1AKMT3, VPS26A, TTC27, SGK1, XRRA1, SPCS2, PURB, PCK1, KRABD2, DKKL1, COIL, TMEM167B, TCFL5, STXBP3, SREBF2, SAC3D1,
OGA, NUP153, MRM1, IQUB, GALE, MTRFR, ATP5MC2, GTF2H4, GOSR2, DENR, CPT2, TATDN3, SEC13, NSL1, HPS5, GTF2H1, GDF2, DHDH, CCNG1, C5orf34, SF3B1, IRF3, CWF19L2, CDC6, BCL2L12,
APOBEC3C, TOMM34, SLC25A36, PGC, HMG20B, ZNF609, WDCP, TMED7-TICAM2, TMED7, KLHL12, GHDC, EPDR1, DUSP23, CTNNB1, CACNA2D4, USP36, TMUB2, PATL1, MXD1, HIF1A, CCSER2, TAX1BP1, SIRT1, OCIAD1, ATP2C1,
WDR62, THAP8, SYNPO, PRRC2A, OGFOD2, CSDE1, CCNL1, UBFD1, TCP1, STAT1, SLC2A8, MRPL18, KEAP1, HJURP, FAM133B, PABIR3, EARS2, BBLN, ZMPSTE24, ZBTB9, MTPN, LUZP6, IARS1, HIKESHI, GSDMD,
ESCO2, CCDC86, TMEM259, TDRD7, STX12, RPS13, LZTR1, FZR1, CELA2B, SPECC1, SCAF11, CNTRL, B3GALT4, ASCC1, ANAPC16, TPD52L2, TMEM14B, RPS12, RBM7, PRELID2, GPKOW, ETFBKMT, CRB1, CCL24, C11orf71,
TBC1D17, RIC8A, POLR3D, MTHFD2L, IFT172, EGLN2, BET1L, ASNSD1, ASDURF, AKT1S1, ZNF202, RHAG, POLG2, PLS1, NSUN6, NR2C1, MCOLN1, FBXW2, EEF1G, COX18, CCDC116, APTX, PPME1, C2CD3, ATG2A,
ARNT, ZSCAN12, VPS29, SF1, RAD9B, HSPA13, FURIN, FRG1, CXCL2, SLC1A5, OTUD6B, ELMO1, DIAPH1, CCDC138, AQP3, VKORC1, SQSTM1, SLC5A3, MRPS6, KIF2C, HECTD3, RBM47, PUM3, LIN54, CYB5R4,
CLASP2, ATF2, TDP2, PSMA1, PIH1D1, PHOSPHO2, COXFA4, CFAP210, ATAD5, ACOT13, VPS13C, VMP1, SDHD, PTRH2, PCNX3, MTR, MPND, MARCHF8, MAP3K11, LOC102725023, KIR2DS2, KIR2DL3, KIR2DL2, KIR2DL1, GPSM3,
EXOSC5, EIF2B3, BCKDHA, DYNLT4, HBS1L, CCNT1, BTBD19, SKIC3, TIMM10B, TAGLN2, STAU1, SSNA1, SPRY4, PRXL2A, MPC2, DDX27, DCAF6, BOD1, ARSK, ARFIP2, ANAPC2, USP53, UBE2V1, RLF, POLR1H,
NME7, METTL13, CAST, BLZF1, ANTXR2, ACVR1B, ZCCHC4, UTP23, TUFT1, TNXB, TBP, SIKE1, METTL25B, RAB14, PSMB1, PRR19, PAFAH1B3, ISG20L2, FNIP1, BCAS2, TMTC3, SLC31A1, RAB5B, PLAAT3, MYL5,
KNTC1, HSPA8, H1-2, GALM, FKBP15, FCRLB, CHORDC1, CEP290, CDC27, BPNT1, ATP5ME, WHAMM, UBR2, SFT2D3, PPP2R5B, NVL, MRPL39, LARP4, EPC1, E2F6, DGCR8, CCNH, MISO1, BTRC, PPP4R3B

Factor: ORC2 (origin recognition complex subunit 2)
